Organism: Bos taurus
Source: Gene Ontology annotations
Aspect: molecular function
Evidence codes: IBA biological aspect of ancestor; IEA electronic annotation; ISS sequence or structural similarity

Genes annotated directly (1):
- SULT1A1: enables, IEA; ISS

Genes annotated directly: enables, IEA (41):
- LOC112446736
- HS3ST6 (heparan sulfate-glucosamine 3-sulfotransferase 6)
- A0ACM8Q8Z5
- CHST3
- CHST2
- WSCD1 (WSC domain containing 1)
- LOC783020
- HS6ST2 (heparan sulfate 6-O-sulfotransferase 2)
- NDST4 (N-deacetylase and N-sulfotransferase 4)
- SULT1D1
- NDST3 (N-deacetylase and N-sulfotransferase 3)
- HS3ST3B1 (heparan sulfate-glucosamine 3-sulfotransferase 3B1)
- CHST4
- SULT2B1
- HS3ST5 (heparan sulfate-glucosamine 3-sulfotransferase 5)
- DSEL (dermatan sulfate epimerase like)
- LOC100300896
- CHST6
- HS6ST1 (heparan sulfate 6-O-sulfotransferase 1)
- CHST11
- HS3ST3A1 (heparan sulfate-glucosamine 3-sulfotransferase 3A1)
- HS3ST1 (heparan sulfate-glucosamine 3-sulfotransferase 1)
- SULT1E1
- LOC514658
- SULT4A1
- SULT1C2
- SULT1B1
- HS2ST1 (heparan sulfate 2-O-sulfotransferase 1)
- NDST2 (N-deacetylase and N-sulfotransferase 2)
- HS3ST4 (heparan sulfate-glucosamine 3-sulfotransferase 4)
- NDST1 (N-deacetylase and N-sulfotransferase 1)
- WSCD2 (WSC domain containing 2)
- CHST7
- CHST10
- SULT1C3
- HS3ST2 (heparan sulfate-glucosamine 3-sulfotransferase 2)
- HS6ST3 (heparan sulfate 6-O-sulfotransferase 3)
- CHST13
- CHST1
- CHST15
- CHST12

Genes annotated directly: enables, IEA; IBA (6):
- A0A3Q1N4J6
- SULT6B1
- UST (uronyl 2-sulfotransferase)
- CHST9
- CHST8
- SULT2A1

Further genes annotated to more specific terms (6):
TPST1 GAL3ST1 GAL3ST4 GAL3ST3 GAL3ST2 TPST2

GO term: sulfotransferase activity
Catalysis of the transfer of a sulfate group from 3'-phosphoadenosine 5'-phosphosulfate to the hydroxyl group of an acceptor, producing the sulfated derivative and 3'-phosphoadenosine 5'-phosphate.
Identifier: GO:0008146
Synonyms: sulphotransferase activity
Parent terms: is a transferase activity, transferring sulphur-containing groups
Child terms with annotated genes: N-acetylglucosamine 6-O-sulfotransferase activity (5); alcohol sulfotransferase activity (1); aryl sulfotransferase activity (11); estrone sulfotransferase activity (1); protein-tyrosine sulfotransferase activity (2); steroid sulfotransferase activity (2); N-acetylgalactosamine 4-sulfate 6-O-sulfotransferase activity (2); galactose 3-O-sulfotransferase activity (4); proteoglycan sulfotransferase activity (19)
